Organism: Saccharomyces cerevisiae S288C
Source: Alliance of Genome Resources disease annotations
Evidence codes: IEA electronic annotation

Associated genes (1):
- KAP104 (Kap104p): implicated via orthology, IEA based on TNPO2 (Hsa), Tnpo (Dme)

Disease: intellectual developmental disorder with hypotonia, impaired speech, and dysmorphic facies
An autosomal dominant intellectual developmental disorder that is characterized by global developmental delay with impaired intellectual development and poor or absent speech, hypotonia, ophthalmologic abnormalities, and nonspecific dysmorphic features, and that has material basis in heterozygous mutation in the TNPO2 gene on chromosome 19p13.
Identifier: DOID:0081262
Synonyms: IDDHISD; TNPO2-related condition
Parent terms: is a autosomal dominant intellectual developmental disorder; is a Facies; is a Language Development Disorders; is a Muscle Hypotonia
